PAX5 (paired box 5) (part 4 of 4)
Homo sapiens, UniBind robust binding sites

Method: ChIP-seq peaks with a well-placed motif match, within 1000 bases of a transcription start site; from most of the collection's experiments

Genes with a site, most supported first, continued:
AC073050.1, PPIG, PHOSPHO2, CFAP210, ENSG00000213160, METTL5, ERICH2, ENSG00000234350, GAD1, TLK1, DYNC1I2, METAP1D, DLX1, DLX2, DLX2-DT, AC016737.2, OLA1, ENSG00000280414, ATP5MC3, LNPK, HOXD9, HOXD8, MTX2, AC074286.1, IFT70B,
IFT70A, RBM45, PRKRA, PJVK, FKBP7, PLEKHA3, CWC22, UBE2E3, ITPRID2, ENSG00000260742, DNAJC10, ITGAV, OSGEPL1, OSGEPL1-AS1, INPP1, AC093388.1, AC006460.2, AC006460.1, GLS, SLC39A10, AC114760.2, HECW2-AS1, CCDC150, ENSG00000282836, ANKRD44,
ENSG00000225979, SF3B1, MOB4, MARS2, BOLL, FTCDNL1, SGO2, BZW1, BZW1-AS1, AC007283.1, NOP58, ADAM23, KLF7, MIR7845, CREB1, ENSG00000223725, IDH1, IDH1-AS1, RPE, LANCL1, AC093865.1, IKZF2, AC079610.1, ATIC, MREG,
SMARCAL1, ENSG00000235042, LINC01280, DIRC3, ARPC2, TMBIM1, CATIP-AS1, ENSG00000288819, LOC124906119, CDK5R2, CNPPD1, RETREG2, TUBA4A, TUBA4B, MIR153-1, AC019211.1, RNF228, SGPP2, WDFY1, ENSG00000286239, AC073641.1, CUL3, IRS1, AC010735.2, RHBDD1,
TRIP12, FBXO36, SLC16A14, ENSG00000279964, SP100, ENSG00000289157, GPR55, AC012507.3, PSMD1, ARMC9, NUCLEOLIN, RNU6-107P, ATG16L1, HJURP, AC097713.3, UBE2F, UBE2F-SCLY, ILKAP, PER2, ENSG00000283635, IFT54, MIR4440, NDUFA10, DUSP28, FARP2,
ATG4B, DTYMK, ENSG00000235151, C20orf96, ZCCHC3, SOX12, NRSN2-AS1, NRSN2, RBCK1, TBC1D20, NSFL1C, ENSG00000234282, ZNF343, ENSG00000256566, IDH3B, ENSG00000228293, UBOX5, FASTKD5, LOC124904983, DNAAF9, CENPB, MAVS, MIR103A2, CDS2, GPCPD1,
SHLD1, TRMT6, MCM8, ENSG00000286235, CRLS1, MCM8-AS1, FERMT1, ANKEF1, MKKS, SLX4IP, JAG1, FLRT3, BFSP1, ZNF133, RBBP9, SEC23B, SMIM26, ENSG00000284776, INSM1, KIZ, ENSG00000279164, RNA5SP478, ENSG00000234832, LOC124904986, HM13,
HM13-AS1, BCL2L1-AS1, BCL2L1, TTLL9, XKR7, HCK, TM9SF4, POFUT1, PLAGL2, AL121583.1, ASXL1, LOC101929698, CDK5RAP1, ENSG00000288878, CBFA2T2, NECAB3, AL121906.1, E2F1, PXMP4, CHMP4B, ZNF341-AS1, RALY, RALY-AS1, XPOTP1, ITCH,
ENSG00000289720, MIR644A, ENSG00000181741, AL109923.1, TP53INP2, NCOA6, ACSS2, EDEM2, MMP24OS, UQCC1, GDF5, AL035420.3, DLGAP4, DLGAP4-AS1, RBL1, AL136172.1, SRC, BLCAP, AL109614.1, VSTM2L, SNHG17, SACK1D, MAFB, PLCG1, PLCG1-AS1,
ENSG00000235088, L3MBTL1, IFT52, Z98752.4, FITM2, TTPAL, SERINC3, ADA, PABPC1L, SYS1, SYS1-DBNDD2, DBNDD2, PIGT, DNTTIP1, WFDC3, ZSWIM1, ENSG00000184617, TP53RK, ENSG00000271784, EYA2-AS1, ENSG00000289895, ENSG00000224565, RPL35AP, NCOA3, PREX1,
ARFGEF2, STAU1, ZNFX1, ZFAS1, SNORD12C, ENSG00000277830, LINC01275, RIPOR3, ADNP-AS1, ZFP64, ZNF217, ENSG00000287886, PFDN4, GNAS, ZNF831, PPP1R3D, FAM217B, TAF4, LOC105372705, LSM14B, ENSG00000289236, PSMA7, SS18L1, ENSG00000130703, RPS21,
RPS21-DT, CABLES2, AL357033.3, MRGBP, OGFR, OGFR-AS1, DIDO1, GID8, ENSG00000272259, YTHDF1, NKAIN4, ARFGAP1, PPDPF, PTK6, GMEB2, MHENCR, RTEL1-TNFRSF6B, SLC2A4RG, ZNF512B, SAMD10, TCEA2, LKAAEAR1, RBM11, HSPA13, SAMSN1-AS1,
USP25, MIR99AHG, CXADR, BTG3, C21orf91, AP000477.2, MIR155HG, MIR155, SOD1, ENSG00000234509, LOC124900469, SCAF4, MIS18A, CFAP298, CFAP298-TCP10L, EPCIP-AS1, IFNAR1, ENSG00000289238, IFNGR2, ENSG00000289939, GART, ENSG00000237945, ATP5PO, LINC01426, MORC3,
AP000692.2, CLDN14, AP000696.2, AP001437.1, AP001437.2, ETS2, ENSG00000289445, PSMG1, AF129408.1, ENSG00000238141, LCA5L, SH3BGR, MIR6508, BACE2, MIR3197, MX2, MX1, RIPK4, ENSG00000289513, PRDM15, NDUFV3, PDXK, AGPAT3, ENSG00000289546, ENSG00000288593,
PFKL, CFAP410, AP001062.2, LRRC3, LRRC3-DT, SUMO3, ITGB2, POFUT2, ENSG00000223768, SLC19A1, SPATC1L, ENSG00000228404, LSS, MCM3AP-AS1, DIP2A, ENSG00000289421, PRMT2, CECR2, AC007666.2, BCL2L13, BID, LINC00528, PEX26, AC016027.1, ENSG00000288683,
CLTCL1, ENSG00000287146, UFD1-AS1, C22orf39, RTL10, AC006547.2, TRMT2A, RANBP1, RTN4R, PRODHLP, DGCR6L, AC007663.3, LZTR1, AC002470.1, P2RX6, ENSG00000284130, UBE2L3, SDF2L1, AP000553.3, PPIL2, YPEL1, ENSG00000289564, PPM1F, ENSG00000224086, IGLVI-68,
IGLV6-57, IGLV1-50, IGLV1-47, IGLV1-44, IGLV5-37, ZNF280B, PRAME, PRAME-AS, AC244250.1, IGLV3-16, LOC124905170, ZNF70, DERL3, MIF, ADORA2A, AP000355.1, SNRPD3, GUCD1, GGT1, CRYBB2P1, ASPHD2, HPS4, SRRD, TPST2, AL020994.1,
PITPNB, TTC28-AS1, ENSG00000277460, RHBDD3, EWSR1, THOC5, NIPSNAP1, NF2, SF3A1, CCDC157, RNF215, MORC2-AS1, MORC2, TUG1, SMTN, RNF185, MIR3928, LIMK2, PATZ1, AL096701.3, YWHAH, YWHAH-AS1, RTCB, FBXO7, ISX,
HMGXB4, MCM5, ENSG00000288777, APOL6, MYH9, MYH9-DT, NCF4, MFNG, SH3BP1, ENSG00000285304, LGALS1, ANKRD54, EIF3L, PLA2G6, CSNK1E, DDX17, SUN2, DNAL4, APOBEC3H, CBX7, RPL3, SNORD43, MGAT3, MIEF1, ENSG00000261202,
SGSM3, ENSG00000272834, ST13, XPNPEP3, RBX1, EP300, MIR1281, L3MBTL2, RANGAP1, ZC3H7B, TOB2, ENSG00000289841, ENSG00000184068, SHISA8, NDUFA6, NDUFA6-DT, AL021878.2, RRP7A, SERHL2, RRP7BP, CYB5R3, PACSIN2, BIK, PRR5, NUP50,
NUP50-DT, SIRAL2, ENSG00000235159, ENSG00000289044, CDPF1, ENSG00000289858, TRMU, TBC1D22A, TRCR1, PIM3, MOV10L1, AL022328.3, SELENOO, TRABD-AS1, CR559946.1, PPP6R2, NCAPH2, LMF2, TYMP, CHKB, CHKB-DT, RPL23AP82, IL5RA, TRNT1, MRPS10P2,
LOC124906209, ARL8B, LMCD1, ENSG00000227110, OXTR, SRGAP3, SRGAP3-AS4, SETD5, THUMPD3-AS1, TTLL3, FANCD2, ENSG00000291078, ENSG00000272410, VGLL4, TAMM41, IQSEC1, LINC00620, CHCHD4, TMEM43, SLC6A6, CCDC174, CAPN7, COL6A4P1, COLQ, HACL1,
AC090945.1, RFTN1, PLCL2, TBC1D5, LOC105376975, RAB5A, EFHB, KAT2B, UBE2E2, UBE2E2-DT, UBE2E1, NR1D2, ENSG00000228791, NGLY1, CMC1, RBMS3, RBMS3-AS3, RBMS3-AS2, TGFBR2, OSBPL10, ZNF860, GPD1L, DYNC1LI1, TRIM71, GLB1,
TMPPE, MLH1, EPM2AIP1, XYLB, EXOG, CSRNP1, AC092053.2, AC092053.6, RPSA, ZNF620, TRAK1, ENSG00000289558, SNRK, ANO10, TCAIM, AC104187.1, ZNF445, ZNF852, ZKSCAN7, ENSG00000186448, ENSG00000233509, ENSG00000236869, LZTFL1, ENSG00000288718, ALS2CL,
TMIE, CCDC12, KIF9, KLHL18, ENSG00000280173, ELP6, SMARCC1, MAP4, CDC25A, PFKFB4, UQCRC1, CELSR3, ENSG00000228350, SLC25A20, ARIH2, ARIH2OS, IMPDH2, AC137630.3, CCDC71, NICN1, ENSG00000283189, APEH, RNF123, MST1, AMIGO3,
GMPPB, INKA1, GNAI2, IFRD2, HYAL3, NAA80, HYAL2, C3orf18, AC096920.1, RBM15B, DCAF1, RAD54L2, ABHD14B, ACY1, TWF2-DT, TWF2, PHF7, BAP1, NISCH, NT5DC2, NEK4, PRKCD, DCP1A, CACNA1D, ACTR8,
SELENOK, ENSG00000289063, CACNA2D3, ENSG00000240708, WNT5A, WNT5A-AS1, CCDC66, TASOR, APPL1, HESX1, SLMAP, FLNB, PDHB, KCTD6, AC116036.2, CEP15, PTPRG-AS1, THOC7, MAGI1, KBTBD8, AC020655.1, ARL6IP5, MIR1284, LOC105377155, AC112219.2,
ENSG00000163602, GXYLT2, PPP4R2, PDZRN3, MIR4795, CHMP2B, EPHA3, ARL13B, PROS1, AC026100.1, ENSG00000244153, ST3GAL6, ENSG00000239445, DCBLD2, AC091212.1, ENSG00000184220, TBC1D23, AC129803.1, NIT2, TOMM70, LNP1, ZBTB11, ZBTB11-AS1, ALCAM, CBLB,
ENSG00000288848, AC079382.2, LINC01990, CD47, DIMT1P1, ZBED2, C3orf52, LOC105374042, RMP64, NEPRO-AS1, SPICE1, ENSG00000285943, SIDT1, USF3, ATP6V1A, GRAMD1C, ZDHHC23, AC128687.2, ZBTB20-AS5, AC092468.1, IGSF11, ARHGAP31, ARHGAP31-AS1, ENSG00000272662, CD80,
PLA1A, COX17, GSK3B, ENSG00000282950, FAM162A, MIX23, PARP9, DTX3L, HSPBAP1, SEC22A, CCDC14, KALRN, HEG1, SLC12A8, ZNF148, ENSG00000289324, SNX4, SLC41A3-AS1, LOC105374088, ZXDC, ABTB1, MGLL, HMCES, AC137695.3, H1-10,
ENSG00000206417, EFCAB12, TMCC1, TMCC1-DT, MRPL3, LOC105374114, DNAJC13, UBA5, ACAD11, NPHP3, NPHP3-AS1, NPHP3-ACAD11, ENSG00000214301, CDV3, RYK, PCCB, ARMC8, PIK3CB, COPB2, COPB2-DT, RNF7, ENSG00000285558, ATP1B3, PLSCR4, PLSCR2,
LINC02032, AC092958.4, GYG1, HLTF, HLTF-AS1, TM4SF1-AS1, WWTR1, WWTR1-AS1, ENSG00000241143, ENSG00000289524, TSC22D2, SELENOT, SIAH2, ENSG00000244265, ENSG00000289005, MED12L, P2RY1, RAP2B, AC117394.2, DHX36, SLC33A1, ENSG00000284952, LOC105374174, AC104472.5, SSR3,
TIPARP, LINC00886, LINC00881, ENSG00000289409, IQCJ-SCHIP1, IL12A, MIR16-2, MIR15B, RNU7-136P, KPNA4, KRT8P12, PPM1L, ENSG00000260572, B3GALNT1, BCHE, MTND4LP10, ENSG00000242178, GOLIM4, AC069243.1, MYNN, ENSG00000244039, SEC62, FHL1P1, ENSG00000240373, RPL22L1,
TNIK, ENSG00000279673, FNDC3B, LINC02068, ECT2, NLGN1-AS1, ENSG00000226779, ZMAT3, PIK3CA, PIK3CA-DT, ZNF639, GNB4, FXR1, SOX2-OT, SOX2, ENSG00000289435, ENSG00000238837, PLA2G10P1, ATP11B, ENSG00000240063, MCCC1, MCF2L2, KLHL24, MAP6D1, PARL,
RPSAP31, ENSG00000283765, ENSG00000205955, AP2M1, VWA5B2, EIF4G1, MAGEF1, LOC107986163, TRA2B, ETV5, DGKG, ENSG00000224187, TP63, P3H2, P3H2-AS1, CLDN1, CCDC50, OPA1, EEF1A1P23, ENSG00000232874, ENSG00000289385, TMEM44, ENSG00000229334, LSG1, FAM43A,
XXYLT1-AS2, XXYLT1, AC069213.1, ENSG00000224614, ENSG00000289747, SDHAP1, RNF168, SENP5, ENSG00000289446, NCBP2, NCBP2AS2, MELTF-AS1, MELTF, RUBCN, FYTTD1, DRC9, RPL35A, ABCA11P, ATP5ME, MYL5, PCGF3-AS1, CPLX1, FGFRL1, CTBP1, CTBP1-DT,
MAEA, FAM53A, TACC3, TMEM129, LETM1, NSD2, ASPNAT, POLN, HAUS3, ENSG00000290263, MXD4, ENSG00000290180, FAM193A, TNIP2, SH3BP2, SLC75A1, ENSG00000249673, HTT, HTT-AS, DOK7, TMEM128, ENSG00000289032, LYAR, ZBTB49, KIAA0232,
TBC1D14, TADA2B, CFAP184, ACOX3, TRMT44, LINC02498, ENSG00000246095, CPEB2, FBXL5, CD38, TAPT1, TAPT1-AS1, QDPR, LAP3, PACRGL, ENSG00000250039, ADGRA3, DHX15, SEPSECS, ZCCHC4, RBPJ, AC024132.1, LINC02261, MIR4801, PGCKA1,
TBC1D1, KLF3, ENSG00000231160, TLR1, TMEM156, KLHL5, WDR19, ENSG00000249207, SMIM14, SMIM14-DT, UBE2K, ENSG00000249019, N4BP2, ENSG00000205794, RHOH, RNA5SP160, APBB2, ENSG00000285454, ENSG00000260519, LOC124900848, ATP10D, ENSG00000286294, NFXL1, NIPAL1, CNGA1,
TEC, SLAIN2, OCIAD1, DCUN1D4, USP46, USP46-DT, SNORA26, DANCR, LOC107986281, MIR4449, SCFD2, CHIC2, ENSG00000287534, CLOCK, ENSG00000272969, CRACD, PPAT, SRP72, ENSG00000289393, ARL9, IGFBP7, IGFBP7-AS1, AC111197.1, AC019133.1, ENSG00000286664,
CENPC, RNU6-784P, SLC4A4, COX18, ANKRD17, ANKRD17-DT, RASSF6, AREG, USO1, PPEF2, SCARB2, FAM47E, SHROOM3, AC107072.1, SEPTIN11, ENSG00000289586, MRPL1, ENSG00000249072, FRAS1, ENSG00000248408, PRDM8, RASGEF1B, LIN54, COPS4, PLAC8,
HELQ, MRPS18C, ABRAXAS1, GPAT3, MAPK10, PTPN13, AFF1, C4orf36, HSP90AB3P, SPP1, HERC3, TIGD2, CCSER1, PDLIM5, UNC5C, ENSG00000271474, STPG2, RAP1GDS1, ENSG00000214559, ENSG00000289532, ADH5, LOC100507053, LAMTOR3, DNAJB14, PPP3CA,
PPP3CA-DT, SLC9B2, BDH2, CXXC4, TET2, LEF1-AS1, MCUB, CASP6, ELOVL6, PITX2, LOC105377366, FAM241A, NEUROG2, ZGRF1, LARP7, CAMK2D, SNHG8, SNORA24, PRSS12, PDE5A, EXOSC9, CCNA2, BBS7, BBS12, ENSG00000224786,
PGRMC2, SCLT1, C4orf33, ENSG00000251195, LINC02466, LINC02465, AC093916.1, ELF2, ENSG00000288785, RNU6-506P, AC112236.2, SCOC, ENSG00000196951, ELMOD2, TBC1D9, ENSG00000273472, USP38, USP38-DT, SMARCA5, ENSG00000249245, AC104791.1, ENSG00000279481, TTC29, RNA5SP168, LRBA,
MIR4453HG, MIR4453, ARFIP1, TIGD4, TRIM2, MND1, TMEM131L, GUCY1B1, CTSO, RAPGEF2, NAF1, RN7SKP105, MSMO1, CPE, DDX60L, CBR4, ENSG00000251445, SH3RF1, ENSG00000289249, HPF1, GALNT7, GALNT7-DT, HMGB2, ENSG00000288728, ADAM29,
GPM6A, ENSG00000177822, DCTD, ENSG00000250292, ING2, TRAPPC11, RWDD4, AC107222.2, AC099343.2, CASP3, ACSL1, ENSG00000286256, MIR3945HG, MIR3945, LINC01093, SLC25A4, SNX25, CFAP97, SORBS2-AS1, RNA5SP174, RNA5SP175, AHRR, NKD2, CLPTM1L, ENSG00000286388,
LPCAT1, ENSG00000271119, ENSG00000291055, MIR4277, NDUFS6, ADAMTS16, ADAMTS16-DT, ICE1, ICE1-DT, MTRR, FASTKD3, CCT5, ATPSCKMT, ANKRD33B, DAP, DAP-DT, DNAH5, OTULIN, OTULIN-DT, ANKH, ENSG00000272057, ZNF622, ENSG00000289112, ENSG00000248693, CDH18,
ADAMTS12, RAI14, DNAJC21, IL7R, NADK2, GDNF, LOC105374736, PTGER4, ENSG00000289540, PRELID3BP5, AC008875.3, AC008875.1, NIM1K, NNT, ENSG00000248092, MRPS30, MRPS30-DT, EMB, PARP8, ENSG00000289056, ITGA2, ITGA2-AS1, SNX18, IL6ST, IL6ST-DT,
MIER3, PLK2, PDE4D, ELOVL7, SMIM15, ENSG00000251279, ZSWIM6, ENSG00000288936, DIMT1, SREK1IP1, CWC27, ADAMTS6, ENSG00000269961, ERBIN, ENSG00000248884, AC010280.1, CENPH, ENSG00000280187, AK6, RAD17, TAF9, LOC101928924, PTCD2, ENSG00000249085, AC008972.1,
BTF3, ENSG00000272525, NSA2, GFM2, ANKRD31, HMGCR, AC008897.2, CERT1, POLK, POC5, IQGAP2, S100Z, LHFPL2, ARSB, ENSG00000250330, MTX3, SERINC5, ENSG00000288741, ZFYVE16, ENSG00000289317, ZCCHC9, CKMT2-AS1, SSBP2, RASA1, TMEM161B,
TMEM161B-DT, MEF2C-AS2, POLR3G, MBLAC2, LUCAT1, ARRDC3, LDHBP3, ENSG00000287447, SLF1, KIAA0825, AC025766.1, ARSK, SKIC3, RFESD, RHOBTB3, GLRX, ELL2, AC104123.1, AC099509.2, CAST, ERAP1, ENSG00000251553, RGMB, SLCO4C1, MACIR,
ENSG00000272523, ENSG00000289260, FER, MAN2A1, WDR36, AC008572.1, STARD4, STARD4-AS1, ENSG00000224032, SNORA13, SRP19, REEP5, KCNN2, LOC105379130, FEM1C, DTWD2, DMXL1, ENSG00000249494, TNFAIP8, HSD17B4, LOC102467226, ENSG00000248752, GRAMD2B, PHAX, C5orf63,
ENSG00000279446, ISOC1, HINT1, LYRM7, CDC42SE2, SLC22A4, RAD50, CCNI2, SEPTIN8, SOWAHA, AFF4, AFF4-DT, ENSG00000288758, UBE2B, ENSG00000273345, RNU6-1311P, TXNDC15, MACROH2A1, AC026691.1, VTRNA2-1, Vault-3, SMAD5, ENSG00000275646, ENSG00000277524, FAM13B,
ENSG00000246323, CTNNA1, CTNNA1-AS1, ENSG00000280987, SNHG4, PAIP2, STING1, UBE2D2, CXXC5, CXXC5-AS1, NRG2, PURA, LOC124900193, ENSG00000254363, CYSTM1, EIF4EBP3, SRA1, APBB3, SLC35A4, MIR6831, WDR55, HARS2, HARS1, VTRNA1-1, ENSG00000292256,
ENSG00000288892, RELL2, HDAC3, DELE1, GNPDA1, ENSG00000249881, RN7SL87P, LARS1, RBM27, RBM27-POU4F3, ADRB2, GRPEL2, ENSG00000285736, PPARGC1B, HMGXB3, TIGD6, TCOF1, NDST1, SMIM3, CCDC69, GM2A, LINC01470, MFAP3, FAM114A2, HAVCR2,
CYFIP2, ENSG00000253653, NIPAL4, ENSG00000285868, ADAM19, LINC02227, ENSG00000279204, ZBED8, CCNG1, ENSG00000254186, LOC102546299, PANK3, LINC01366, NPM1, FGF18, UBTD2, DUSP1, BNIP1, ENSG00000253172, CPEB4, CPLX2, KIAA1191, GPRIN1, NSD1, RAB24,
PRELID1, PRR7, ENSG00000246334, PDLIM7, DDX41, TMED9, B4GALT7, HNRNPAB, ENSG00000289390, CLK4, ZNF354A, ENSG00000290043, MAML1, MGAT4B, SQSTM1, TBC1D9B, RASGEF1C, CNOT6, LINC01962, TRIM7, AC008443.4, AC008443.9, SERPINB6, SLC22A23, PXDC1,
ENSG00000270504, CDYL-AS1, RPP40, LYRM4-AS1, ENSG00000279368, AL158817.1, AL139095.5, SLC35B3, ENSG00000285219, TFAP2A-AS2, TFAP2A, TMEM14C, ELOVL2, AL157373.2, HIVEP1, GFOD1, ENSG00000237786, RANBP9, CD83, ENSG00000285639, AL353152.2, JARID2-AS1, MYLIP, GMPR, ENSG00000289863,
FAM8A1, ENSG00000286885, NUP153, ENSG00000272269, TPMT, KDM1B, RNF144B, LNC-LBCS, MBOAT1, ENSG00000227803, E2F3, AL512380.2, MRS2, KIAA0319, TDP2, ACOT13, C6orf62, ENSG00000288851, LINC02828, H3C1, H2AC6, H2BC4, ENSG00000291336, H2BC5, ENSG00000289117,
ENSG00000216331, H4C5, H2AC9P, H1-3, H4C6, H3C7, H3C9P, HMGN4, H2BC11, H2AC11, H2BC12, MIR3143, H2AC12, AL021918.3, ENSG00000216676, H2BC15, H2AC15, H1-5, H4C13, H3C11, H2BC17, H2AC17, ZNF165, AL121944.1, ZSCAN9,
PGBD1, TRIM27, HLA-G, PPP1R11, HLA-L, TRIM39, HCG18, ENSG00000270604, RPP21, ENSG00000288805, DHX16, NRM, FLOT1, ENSG00000272273, SFTA2, ENSG00000233529, HLA-C, ENSG00000288813, HLA-B, ENSG00000271581, MICA, HCP5, ENSG00000233902, DDX39B, DDX39B-AS1,
SNORD84, NFKBIL1, ATP6V1G2, ATP6V1G2-DDX39B, LTA, ENSG00000289406, APOM, BAG6, VWA7, VARS1, LSM2, ENSG00000289637, C2, EHMT2, ZBTB12, PRRT1, PPT2-EGFL8, LOC100507547, ENSG00000285085, HLA-DQB1, TAP2, ENSG00000250264, TAP1, LINC03219, ENSG00000289559,
ENSG00000230313, MIR219A1, RING1, ENSG00000288751, PFDN6, WDR46, MIR6834, RGL2, ENSG00000289100, TAPBP, PHF1, ZBTB9, ENSG00000274259, BAK1, UQCC2, LEMD2, GRM4, BLTP3A, FANCE, RPL10A, FKBP5, BRPF3, ENSG00000246982, STK38, C6orf89,
MTCH1, KCNK5, NFYA, OARD1, ENSG00000124593, FRS3, PRICKLE4, USP49, BYSL, MED20, ENSG00000288721, TAF8, TRERF1, PEX39, CNPY3, ENSG00000287825, PEX6, CUL7, SRF, ENSG00000245261, DNPH1, ABCC10, SLC29A1, SLC35B2, AARS2,
CDC5L, CD2AP, ENSG00000270761, MCM3, EFHC1, TRAM2, TRAM2-AS1, FBXO9, LOC128031835, RNU6-626P, BEND6, RAB23, ENSG00000227706, AL713998.4, B3GAT2, OGFRL1, KCNQ5-AS1, EEF1A1, ENSG00000229862, CDC50A, TMEM30A-DT, ENSG00000217488, IRAK1BP1, PHIP, AL356776.2,
TENT5A, TPBG, UBE3D, DOP1A, PGM3, RWDD2A, ME1, CYB5R4, CEP162, NT5E, ENSG00000271793, ENSG00000111850, CNR1, ENSG00000280277, SRSF12, RRAGD, LYRM2, BACH2, ENSG00000260271, NDUFAF4, FBXL4, TSTD3P, ENSG00000216378, HACE1, ENSG00000271099,
LIN28B, PREP, ENSG00000286084, ATG5, CD24, SEC63, ENSG00000272476, OSTM1, AFG1L, FOXO3, Z95118.2, SMPD2, PPIL6, ZBTB24-DT, GPR6, WASF1, CDC40, TUBE1, FAM229B, LINC02541, ENSG00000289198, MARCKS, HDAC2, ENSG00000228624, NT5DC1,
LOC124901385, CALHM6, RWDD1, ENSG00000289304, DCBLD1, GOPC, NUS1, ENSG00000289372, MAN1A1, AL078600.1, HSF2, RSPO3, THEMIS, L3MBTL3, MIR548H5, ENPP1, MOXD1, TAAR3P, SNORD101, SGK1, MIR3662, MYB, MTFR2, MAP7, MAP7-AS1,
ENSG00000283265, TNFAIP3, ENSG00000237499, PERP, REPS1, HECA, CITED2, ENSG00000288714, ENSG00000234147, AIG1, ENSG00000229017, RNA5SP221, LTV1, SF3B5, STXBP5, STXBP5-AS1, UST, LOC124901426, TAB2, ZC3H12D, LATS1, LOC645967, LRP11-AS1, MTHFD1L, AKAP12,
FBXO5, AL080276.2, MTRF1L, OPRM1, TFB1M, TMEM242, ENSG00000271040, SYNJ2, SERAC1, GTF2H5, SYTL3, EZR, IGF2R, LPAL2, ENSG00000270419, RNU6-730P, ENSG00000280850, ENSG00000249141, CEP43, Z94721.1, ENSG00000272980, Z94721.3, CCR6, AL121935.1, ENSG00000146521,
LOC441179, AL009178.3, ENSG00000226445, FAM120B, PSMB1, LOC442497, GET4, COX19, AC073957.1, GPER1, INTS1, MAFK, ELFN1-AS1, MAD1L1, NUDT1, ENSG00000286192, EIF3B, GNA12, SDK1, FOXK1, AC092428.1, ENSG00000287541, TNRC18, ENSG00000290091, ACTB,
AC006483.2, RNF216-IT1, SNORA80D, EIF2AK1, AC004895.1, CYTH3, RAC1, KDELR2, ZDHHC4, LOC124901582, ENSG00000290835, GLCCI1, ENSG00000233108, SCIN, ARL4A, CRPPA, SNX13, ENSG00000279048, POLR1F, MACC1, GIRGL, IL6, SNHG26, AC005082.1, AC005082.2,
CCDC126, ENSG00000234999, CYCS, SPMIP4, NFE2L3, CBX3, HNRNPA2B1, SKAP2, HOXA1, HOTAIRM1, ENSG00000276528, HOXA4, SCRN1, ENSG00000227014, PLEKHA8, ENSG00000283618, ZNRF2, NOD1, MINDY4, AVL9, ENSG00000237004, KBTBD2, RP9P, RP9, ENSG00000287249,
LINC03013, RNU6-565P, ELMO1, SFRP4, EPDR1, YAE1-DT, YAE1, ENSG00000106540, AC004837.3, ENSG00000188185, INHBA, PSMA2, MRPL32, ENSG00000256646, UBE2D4, POLR2J4, ENSG00000273432, ENSG00000290872, POLM, POLD2, YKT6, NUDCD3, TMED4, AC004938.2, ZMIZ2,
H2AZ2, PURB, AC004854.2, AC004869.2, LINC03211, C7orf57, DDC-AS1, ENSG00000230564, ENSG00000223475, AC073270.2, ZNF138, LOC441239, ENSG00000239985, CCT6A3P, ENSG00000282381, ENSG00000226767, CCT6P1, LINC03006, CCT6A2P, ENSG00000289177, GTF2IRD1P1, RN7SL43P, TYW1, CT66, TYW1B,
SBDSP1, POM121, TBL2, VPS37D, STX1A, LIMK1, EIF4H, CLIP2, ENSG00000287815, GTF2IRD1, AC211433.2, RHBDD2, TMEM120A, SRRM3, ENSG00000289059, ENSG00000233073, ELAPOR2, TMEM243, ABCB1, ADAM22, SRI, AC003991.1, ENSG00000105793, ENSG00000280440, CDK14,
AC002456.1, AKAP9, LRRD1, ANKIB1, KRIT1, ENSG00000285953, ENSG00000289027, GATAD1, TMBIM7P, PEX1, AC000065.2, AC000065.1, CDK6, CDK6-AS1, TFPI2, ENSG00000234695, PON2, TECPR1, TMEM130, SMURF1, ARPC1B, PTCD1, CPSF4, ZNF394, ZKSCAN5,
TRIM4, ZSCAN21, COPS6, PMS2P1, ENSG00000272752, ENSG00000290682, PPP1R35, PPP1R35-AS1, AC092849.2, NYAP1, AC092849.3, AGFG2, MOSPD3, SLC12A9-AS1, ACHE, AP1S1, FIS1, IFT22, SH2B2, ENSG00000290830, ORAI2, AC073517.1, ALKBH4, LRWD1, MIR5090,
POLR2J3-UPK3BL2, POLR2J3, FBXL13, ARMC10, DNAJC2, ENSG00000239569, KMT2E, RINT1, EFCAB10, ATXN7L1, SYPL1, CCDC71L, DUS4L, COG5, DUS4L-BCAP29, NRCAM, LOC105375448, AC073326.2, IMMP2L, IFRD1, LOC128031837, ENSG00000288640, SAMTOR, ENSG00000279086, MET,
CAPZA2, RNA5SP239, ENSG00000277583, ENSG00000276100, ING3, FAM3C, WASL, WASL-DT, ENSG00000234071, GRM8, ZNF800, ARF5, RBM28, RNU7-27P, METTL2B, ENSG00000242588, ENSG00000273270, RNA5SP242, RNA5SP243, TNPO3, TPI1P2, AHCYL2, NRF1, AC078846.1, AC084864.1,
KLHDC10, MEST, MESTIT1, KLF14, AKR1B1, AGBL3, STMP1, ZC3HAV1L, ZC3HAV1, IFT56, KDM7A, KDM7A-DT, DENND2A, ENSG00000285904, BRAF, TMEM178B, AGK, AGK-DT, PRSS2, TRBJ2-1, TRBJ2-2, TRBJ2-2P, TRBJ2-3, TRBJ2-4, TRBJ2-5,
TRBJ2-6, TRBJ2-7, EPHB6, ZYX, FAM131B-AS2, TAS2R60, TCAF1, CNTNAP2, CUL1, AC005229.4, ZNF786, ZNF425, RN7SL521P, LOC155060, AC073314.1, ZNF777, ZNF746, KRABD3, ATP6V0E2, ATP6V0E2-AS1, REPIN1, LOC728743, KCNH2, TMUB1, AGAP3,
ASB10, CHPF2, WDR86, WDR86-AS1, GALNT11, KMT2C, ACTR3B, ENSG00000289146, AC093726.1, ENSG00000278998, INSIG1, INSIG1-DT, RBM33, RBM33-DT, AC009403.2, LOC389602, RNF32, RNF32-DT, UBE3C, MIR153-2, ESYT2, CLN8, CLN8-AS1, KBTBD11-OT1, ENSG00000289473,
AGPAT5, ENSG00000249898, PRAG1, AF131215.4, MTMR9, AF131216.4, AF131216.5, AC069185.1, CTSB, ENSG00000255144, LONRF1, FGF20, MICU3, ENSG00000289225, ZDHHC2, ENSG00000279271, ENSG00000280453, MTUS1, MTUS1-DT, PCM1, ATP6V1B2, DOK2, XPO7, SLC39A14, PPP3CC,
EGR3, TNFRSF10D, TNFRSF10A, TNFRSF10A-DT, AC100861.2, LOXL2-AS1, ENTPD4, SLC25A37, KCTD9, CDCA2, PPP2R2A, BNIP3L, SDAD1P1, DPYSL2, ESCO2, RNU6-1276P, NUGGC, ELP3, FBXO16, FZD3, DUSP4, ENSG00000285601, LEPROTL1, ENSG00000289334, PPP2CB,
NRG1, ENSG00000219491, AC124067.1, ZNF703, ERLIN2, LOC102723701, RAB11FIP1, ASH2L, LETM2, PLEKHA2, HTRA4, IDO1, AC007991.2, AC022733.2, AP3M2, AC103724.3, IKBKB, IKBKB-DT, POLB, SLC20A2, SMIM19, AC103843.1, CHRNA6, RNF170, HOOK3,
MIR4469, RNU1-124P, POMK, HGSNAT, ENSG00000253186, SPIDR, CEBPD, RGS20, RNU6-1331P, LYPLA1, MRPL15, RNU6ATAC32P, LYN, RPS20, SNORD54, ENSG00000253603, CHCHD7, BPNT2, FAM110B, UBXN2B, SDCBP, TOX-DT, TOX, CHD7, AC022182.1,
ASPH, MIR4470, YTHDF3, ENSG00000270673, BHLHE22, BHLHE22-AS1, AC084082.1, CRH, ADHFE1, ENSG00000285791, AC009879.4, MYBL1, ARFGEF1, ARFGEF1-DT, SLCO5A1, SLCO5A1-AS1, NCOA2, ENSG00000288966, EYA1, MSC, MSC-AS1, KCNB2, TERF1, TMEM70, AC087672.1,
CASC9, HNF4G, PEX2, ENSG00000288756, AC062004.1, HEY1, LINC01607, MIR5708, ZNF704, LOC105375924, ENSG00000254027, ZFAND1, RALYL, LRRCC1, CA2, ENSG00000253549, ENSG00000254380, WWP1, WWP1-AS1, RIPK2, PARAIL, RUNX1T1, RBM12B, RBM12B-DT, RBM12B-AS1,
TMEM67, CDH17, GEM, VIRMA, VIRMA-DT, DPY19L4, TP53INP1, PLEKHF2, MTERF3, MATN2, RPL30, ENSG00000288752, FBXO43, ENSG00000253395, ENSG00000202360, AP003469.3, ZNF706, ENSG00000253669, CTHRC1, SLC25A32, DCAF13, AC012213.4, LRP12, OXR1, EMC2,
EIF3H, UTP23, RAD21, RAD21-AS1, EXT1, SAMD12, ENSG00000281641, DSCC1, TBC1D31, TYW2, RNF139, RNF139-DT, SQLE, SQLE-DT, AC104370.1, CASC11, AC100822.1, CYRIB, ENSG00000253720, ENSG00000225259, ENSG00000278454, AGO2, ENSG00000280303, SLC45A4, PTP4A3,
ASTILCS, LY6K, LY6E, ENSG00000247317, GLI4, MINCR, ZC3H3, RN7SKP175, AC067930.8, NAPRT, ENSG00000279605, GFUS, SCRIB, PUF60, ENSG00000287222, GPAA1, CYC1, HSF1, BOP1, SCRT1, CPSF1, AC233992.3, SLC33A2, RECQL4, LRRC14,
LRRC24, C8orf82, ARHGAP39, ZNF251, ZNF34, RPL8, MIR6850, ZNF517, ZNF250, ZNF16, ZNF252P-AS1, ZNF252P, C8orf33, ZNG1A, VLDLR, VLDLR-AS1, SLC1A1, CDC37L1, CDC37L1-DT, RCL1, JAK2, PLGRKT, ERMP1, RANBP6, GLDC,
MAHAC, NFIB, TTC39B, SNAPC3, CCDC171, BNC2-AS1, HAUS6, PLIN2, MLLT3, IFNA13, MTAP, ENSG00000264545, AL359922.2, CDKN2A, CDKN2B-AS1, CDKN2B, LINC03106, IFT74-AS1, ACO1, RIGI, NDUFB6, B4GALT1, B4GALT1-AS1, AQP3, UBAP1,
ENSG00000227383, ENHO, RPP25L, VCP, FANCG, ATOSB, LOC101926948, CREB3, TLN1, MIR6853, GLIPR2, MIR4540, PAX5, AL512604.3, EBLN3P, ZCCHC7, LOC105376034, ZBTB5, TRMT10B, DCAF10, SLC25A51, ALDH1B1, ENSG00000180071, ENSG00000204860, FRG1HP,
PTAR1, KLF9, TRPM3, CEMIP2, ZFAND5, ENSG00000288865, LOC101927234, RORB, OSTF1, GNAQ, CEP78, ENSG00000289440, TLE1, TLE1-DT, FRMD3-AS1, SLC28A3, LOC105376121, GOLM1, GAS1, DAPK1, CDK20, SPIN1, LOC124902204, CKS2, MIR3153,
SEMA4D, NFIL3, CENPP, NOL8, CARD19, LOC101927993, FAM120A, FAM120AOS, ENSG00000289031, PTPDC1, MIRLET7A1HG, ZNF169, LINC02603, PCAT7, FBP1, AOPEP, AL157936.1, ENSG00000158169, HABP4, PRXL2C, ZNF782, TDRD7, AL512590.3, TMOD1, HEMGN,
TGFBR1, SEC61B, ALG2, AL359710.1, ZNF189, MRPL50, RNF20, PGAP4, NIPSNAP3B, ABCA1, AL359182.1, CT70, SLC44A1, KLF4, ELP1, ABITRAM, DNAJC25, DNAJC25-GNG10, LRRC37A5P, SUSD1, ENSG00000225513, POLE3, C9orf43, ENSG00000227482, AKNA,
AL138895.1, ATP6V1G1, TMEM268, CDK5RAP2, MEGF9, ENSG00000270917, PHF19, TRAF1, RAB14, STOM, LOC102723324, TTLL11, NDUFA8, MORN5, RBM18, MRRF, ZBTB26, RABGAP1, ENSG00000286718, STRBP, DENND1A, PSMB7, MIR181A2HG, ENSG00000289285, PPP6C,
ENSG00000279137, ZBTB43, ZBTB34, ANGPTL2, ZNF79, TOR2A, SH2D3C, CDK9, MIR3960, MIR2861, FPGS, ST6GALNAC6, ST6GALNAC6-1, EEIG1, GOLGA2, SWI5, COQ4, CERCAM, ODF2, GLE1, PKN3, ZDHHC12, ENSG00000223478, ZER1, TBC1D13,
NUP188, DOLK, SH3GLB2, CRAT, PTPA, ENSG00000204055, LOC124900275, TOR1B, TOR1A, ENSG00000224988, ENSG00000288956, GPR107, ENSG00000289226, FUBP3, ABL1, LOC128092248, NUP214, UCK1, RAPGEF1, BARHL1, AL445645.1, AK8, SPACA9, GTF3C5, LOC105376306,
SURF1, SURF2, REXO4, BRD3OS, BRD3, WDR5, ENSG00000273249, LOC124902301, MRPS2, PIERCE1, CAMSAP1, UBAC1, LINC02846, QSOX2, DNLZ, PMPCA, SEC16A, C9orf163, NOTCH1, NALT1, MIR4674, MIR126, LCN8, TMEM141, ENSG00000272896,
ENSG00000272679, ENSG00000273066, TRAF2, MIR4479, LCN12, ABCA2, LINC02908, ENTPD2, UAP1L1, MAN1B1, MAN1B1-DT, GRIN1, LRRC26, MIR3621, TUBB4B, ENSG00000270259, BX255925.1, BX255925.4, NRARP, EXD3, NOXA1, NSMF, MRPL41, DPH7, MIR602,
MT-TF, MT-RNR1, GTPBP6, PPP2R3B, AL732314.6, ENSG00000225661, SLC25A6, ENSG00000169093, P2RY8, CD99, GYG2, ARSD, PRKX, CLCN4, ARHGAP6, ENSG00000289959, GEMIN8, CLTRN, ENSG00000285602, CA5BP1, CTPS2, SYAP1, RBBP7, RPS6KA3, MBTPS2,
SMS, SAT1, SAT1-DT, LOC127933115, ZFX, ZFX-AS1, POLA1, XK, DYNLT3, RPGR, LOC105373175, ENSG00000289570, ENSG00000288856, MED14, ENSG00000234636, ENSG00000223714, KDM6A, ENSG00000270499, SLC9A7, RP2, ZNF41, ENSG00000196741, ELK1, UXT, UXT-AS1,
ZNF182, SPACA5, EBP, ENSG00000286268, RBM3, AC115618.1, SLC35A2, PIM2, GRIPAP1, GPKOW, PRICKLE3, SYP, GSPT2, HUWE1, APEX2, RRAGB, NBDY, SPIN2B, AL022157.1, EFNB1, IGBP1, KIF4A, PDZD11, LOC105373244, NONO,
TAF1, OGT, LRRFIP2P1, NEXMIF, PGK1, TAF9B, APOOL, CENPI, GLA, HNRNPH2, BEX4, FAM199X, TBC1D8B, FRMPD3, NLRP3P1, PSMD10, ATG4A, TMEM164, ALG13, WDR44, ZCCHC12, SLC25A43, SLC25A5, SLC25A5-AS1, UBE2A,
SEPTIN6, ENSG00000279601, RNF113A, NDUFA1, NKAP, ENSG00000282933, ZBTB33, ZNF280C, RBMX2, STK26, RAP2C, RAP2C-AS1, MBNL3, ENSG00000223749, MMGT1, SLC9A6, HTATSF1, ATP11C, EOLA2, EOLA2-DT, MAMLD1, MTMR1, CD99L2, VMA21, AF274853.1,
ENSG00000063587, TREX2, HAUS7, TMEM187, DNASE1L1, TAFAZZIN, FAM50A, FAM3A, CMC4, BRCC3, MTCP1, VBP1, IL9R, ZFY, DDX3Y, KDM5D, KDM5D-DT, TBL1YP1
